# developmental and epileptic encephalopathy 88

Organism: Drosophila melanogaster
Source: Alliance of Genome Resources disease annotations
Evidence codes: IEA electronic annotation

A developmental and epileptic encephalopathy that has material basis in homozygous or compound heterozygous mutation in the MDH1 gene on chromosome 2p15.

Associated genes (1):
- Mdh1 (Malate dehydrogenase 1): implicated via orthology, IEA based on MDH1 (Hsa)

Identifier: DOID:0112222
Synonyms: DEE88; early infantile epileptic encephalopathy 88; EIEE88
Parent terms: is a early infantile epileptic encephalopathy; is a autosomal recessive disease; is a developmental and epileptic encephalopathy
